Transcription factor: ETV5 (ETS variant transcription factor 5) (part 4 of 5)
Species: Homo sapiens
Database: UniBind robust binding sites
Method: ChIP-seq peaks with a well-placed motif match, within 1000 bases of a transcription start site; from most of the collection's experiments

Genes with a site, most supported first, continued:
LINC03125 NXT1 ENSG00000234832 GZF1 CST13P CST9 CST3 CST5 APMAP AL035661.2 ACSS1 VSX1 PYGB AL121772.3 NINL NANP ZNF337-AS1 ENSG00000236542 ZNF337 ENSG00000226465 AL078587.1 AL078587.2 FRG1CP ENSG00000291100 ENSG00000282870
DUX4L37 ENSG00000277112 ENSG00000290900 HM13 MCTS2 RNU6-384P AL110115.2 BCL2L1 TPX2 ENSG00000289492 TTLL9 DUSP15 PDRG1 XKR7 RNA5SP481 TM9SF4 TSPY26P POFUT1 PLAGL2 KIF3B ENSG00000287850 ASXL1 NOL4L LOC101929698 C20orf203
COMMD7 ENSG00000285382 DNMT3B MAPRE1 RPL12P3 CDK5RAP1 ENSG00000288878 CBFA2T2 NECAB3 AL121906.1 PXMP4 ZNF341 LOC124904890 CHMP4B ZNF341-AS1 RALY RALY-AS1 AL031668.1 EIF2S2 AHCY ITCH ENSG00000289720 DYNLRB1 PIGU ENSG00000231034
AL109824.1 NCOA6 GGT7 MYH7B GSS TRPC4AP EDEM2 MMP24OS ENSG00000235214 EIF6 UQCC1 ENSG00000230155 ENSG00000290934 ERGIC3 CPNE1 RBM12 ROMO1 NFS1 LOC124904972 PHF20 SCAND1 AL035420.1 NORAD AL035420.3 EPB41L1
AAR2 DLGAP4 TGIF2 DLGAP4-AS1 RAB5IF DSN1 TLDC2 SAMHD1 RBL1 AL136172.1 MROH8 RPN2 MANBAL SRC AL109614.1 LOC100287792 CTNNBL1 TTI1 RPRD1B ENSG00000235408 SNHG17 SNHG11 RALGAPB PPP1R16B SACK1D
MAFB TOP1 PLCG1 PLCG1-AS1 ZHX3 LPIN3 EMILIN3 L3MBTL1 ENSG00000215467 MYBL2 OSER1 OSER1-DT GDAP1L1 FITM2 HNF4A R3HDML-AS1 TTPAL SERINC3 PKIG ADA ENSG00000132832 LINC01260 KCNK15 AL118522.1 YWHAB
AL008725.1 TOMM34 STK4 STK4-DT KCNS1 ENSG00000283142 LOC101929863 ENSG00000233352 ENSG00000243995 LOC105372630 SLPI MATN4 RBPJL SYS1 SYS1-DBNDD2 DBNDD2 PIGT WFDC10A DNTTIP1 WFDC3 UBE2C TNNC2 SNX21 ACOT8 ZSWIM3
ZSWIM1 CTSA NEURL2 PCIF1 ZNF335 SLC12A5 SLC12A5-AS1 RPL13P2 CD40 CDH22 SLC35H1 LOC124904917 ELMO2 MKRN7P ZNF334 SLC13A3 AL133520.1 TP53RK ENSG00000271784 SLC2A10 AL031666.3 ZMYND8 ENSG00000289848 ENSG00000224565 NCOA3
SULF2 AL357558.3 AL035106.1 PREX1 ARFGEF2 DDX27 ZNFX1 ZFAS1 SNORD12C ENSG00000274760 ENSG00000277830 ENSG00000283529 ENSG00000290421 KCNB1 RNU6-919P SLC9A8 RNF114 SNAI1 UBE2V1 PEDS1 PEDS1-UBE2V1 AL161937.1 LINC01275 LINC01273 LINC01270
PTPN1 ENSG00000231302 RIPOR3-AS1 PARD6B BCAS4 ADNP ADNP-AS1 DPM1 MOCS3 NFATC2 ATP9A ZFP64 ENSG00000231703 ENSG00000259723 ZNF217 ENSG00000287886 ENSG00000236352 BCAS1 CYP24A1 MIMS2 AURKA CSTF1 RTF2 RAE1 AL109955.2
ENSG00000124097 ENSG00000291067 RAB22A VAPB STX16 STX16-NPEPL1 GNAS NELFCD ENSG00000285091 ATP5F1E ENSG00000289837 PRELID3B AL389889.2 SYCP2 FAM217B PPP1R3D MIR1257 MIR3195 LOC105372705 LSM14B ENSG00000289236 MTG2 ENSG00000289537 HRH3 ENSG00000130703
ADRM1 LAMA5 RPS21 RPS21-DT MIR1-1HG RPL7P3 SLCO4A1 AL357033.1 AL357033.3 SLCO4A1-AS1 LINC00659 TCFL5 DIDO1 GID8 ENSG00000272259 AL096828.6 MIR124-3 YTHDF1 BIRC7 MIR3196 NKAIN4 ARFGAP1 LOC105372725 PPDPF PTK6
FNDC11 HELZ2 STMN3 RTEL1-TNFRSF6B RTEL1 ARFRP1 ZGPAT ENSG00000273154 ENSG00000229299 TPD52L2 ENSG00000268858 ENSG00000290226 DNAJC5 RNU1-134P MIR1914 MIR647 PRPF6 OPRL1 RGS19 LKAAEAR1 MYT1 AL121581.2 NPBWR2 PCMTD2 IQSEC3P3
LOC102724023 LOC101930100 ANKRD20A11P LOC105377134 NRIP1 AJ009632.2 USP25 CXADR BTG3-AS1 BTG3 C21orf91 CHODL MRPL39 ATP5PF GABPA AP001442.1 ADAMTS1 LTN1 RWDD2B USP16 AF129075.2 CCT8 LINC00189 ENSG00000156273 ENSG00000232118
SOD1 ENSG00000234509 MIS18A URB1 ENSG00000256073 EVA1C CFAP298 CFAP298-TCP10L SYNJ1 PAXBP1-AS1 PAXBP1 EPCIP-AS1 IFNAR2 IFNAR2-IL10RB ENSG00000223799 IL10RB IFNAR1 ENSG00000289238 IFNGR2 ENSG00000289939 TMEM50B GART SON DONSON ENSG00000237945
LOC124905013 SLC5A3 MRPS6 ENSG00000272657 KCNE1 RCAN1 ENSG00000288711 LINC01426 RUNX1-AS1 ENSG00000159216 SETD4 ENSG00000236677 RNU6-992P CBR1 ENSG00000289001 CBR3 CBR3-AS1 DOP1B MORC3 AP000692.2 CHAF1B CLDN14-AS1 ENSG00000289221 SIM2 HLCS
HLCS-AS1 RIPPLY3 DSCR9 AP001432.1 VPS26C AP001412.1 DYRK1A AP001437.1 AP001437.2 ETS2 ENSG00000235888 ENSG00000288266 BRWD1 ENSG00000255568 HMGN1 GET1 GET1-SH3BGR LCA5L SH3BGR MX2 RIPK4 ENSG00000289513 PRDM15 C2CD2 ZBTB21
ZNF295-AS1 UMODL1-AS1 ABCG1 TFF3 TFF1 RSPH1 RSPH1-DT AP001625.2 LINC01671 PDE9A AP001628.2 WDR4 PKNOX1 PDXK CSTB TMEM97P1 AATBC ENSG00000226543 ENSG00000289546 TRAPPC10 AP001056.1 PFKL CFAP410 AP001062.2 LOC124905068
ENSG00000274225 ENSG00000289857 TSPEAR-AS1 ENSG00000182912 ENSG00000236519 SUMO3 PTTG1IP ENSG00000289009 ITGB2 AL844908.2 SLX9 LINC01547 POFUT2 ENSG00000223768 ENSG00000288842 BX322557.1 LINC00316 COL18A1-AS2 SLC19A1 ENSG00000288885 LOC101928796 SPATC1L ENSG00000228404 LSS MCM3AP-AS1
MCM3AP YBEY C21orf58 PCNT LOC128092249 DIP2A ENSG00000289421 PRMT2 ENSG00000289511 ENSG00000283023 IL17RA SLC25A18 BCL2L13 ATP6V1E1 LINC00528 AC016026.2 PEX26 AC016027.1 ENSG00000288683 TUBA8 TMEM191B ENSG00000260924 ENSG00000289481 SLC25A1 CLTCL1
ENSG00000287146 HIRA MRPL40 UFD1 CDC45 SEPTIN5 SEPT5-GP1BB GP1BB TBX1 GNB1L ENSG00000289960 TXNRD2 COMT MIR4761 ARVCF TANGO2 DGCR8 TRMT2A RANBP1 ZDHHC8 LINC00896 ZNF74 SCARF2 KLHL22 MED15
AC007731.3 CCDC74BP1 TMEM191A SERPIND1 SNAP29 PI4KA CRKL LINC01637 AIFM3 ENSG00000285314 THAP7 THAP7-AS1 P2RX6 ENSG00000284130 LRRC74B ENSG00000206145 ENSG00000290799 UBE2L3 YDJC CCDC116 SDF2L1 PPIL2 MAPK1 PPM1F ENSG00000224086
TOP3B ENSG00000253242 ENSG00000253823 ENSG00000233720 IGLV7-43 ENSG00000253889 ZNF280A PRAME PRAME-AS AC244250.1 ENSG00000275772 ENSG00000226420 RSPH14 BCR BCRP8 ENSG00000234928 ENSG00000227755 LOC124900476 GUSBP11 ENSG00000290440 ZNF70 C22orf15 CHCHD10 SMARCB1 SLC2A11
AP000350.5 MIF ENSG00000218537 GSTT4 CABIN1 SUSD2 GGT5 SPECC1L ENSG00000215464 SPECC1L-ADORA2A ADORA2A UPB1 ADORA2A-AS1 SNRPD3 GUCD1 GGT1 LRRC75B BCRP3 ENSG00000284233 KIAA1671 AL022323.2 Z99916.1 CRYBB2 CRYBB2P1 GRK3
GRK3-AS1 HPS4 TFIP11 TFIP11-DT TPST2 MIAT ENSG00000226912 Z99774.1 MIATNB ENSG00000275942 ENSG00000276991 TTC28 HSCB CHEK2 CCDC117 Z93930.3 ZNRF3 C22orf31 EMID1 RHBDD3 EWSR1 GAS2L1 RASL10A AP1B1 ENSG00000290778
LOC102723305 AC005529.1 THOC5 NIPSNAP1 NF2 ZMAT5 UQCR10 ASCC2 MTMR3 LIF LIF-AS2 OSM CASTOR1 TBC1D10A SF3A1 CCDC157 RNF215 ENSG00000249590 RNU6-564P AC004832.5 SEC14L4 SEC14L6 ENSG00000225774 GAL3ST1 PES1
TCN2 SLC35E4 DUSP18 OSBP2 MORC2-AS1 MORC2 TUG1 RN7SL633P SMTN AC005005.3 SELENOM INPP5J PLA2G3 RNF185 MIR3928 RNU6-1128P PIK3IP1 ENSG00000228839 PATZ1 ENSG00000213888 EIF4ENIF1 AL096701.4 SFI1 PISD PRR14L
DEPDC5 ENSG00000230866 RFPL2 ENSG00000289873 RTCB FBXO7 ENSG00000236054 Z73495.1 SYN3 LARGE1 ISX LINC01399 Z82244.1 HMOX1 MCM5 APOL6 RBFOX2 Z95114.4 ENSG00000288778 APOL2 MIR6819 MYH9 MYH9-DT TXN2 EIF3D
CACNG2 ENSG00000234688 NCF4 MPST TST ENSG00000287236 KCTD17 MFNG CARD10 GGA1 SH3BP1 ENSG00000285304 PDXP-DT PDXP ENSG00000100101 NOL12 TRIOBP H1-0 GCAT ANKRD54 EIF3L MICALL1 POLR2F C22orf23 POLR2F-AS1
PICK1 BAIAP2L2 PLA2G6 MAFF CSNK1E TPTEP2-CSNK1E ENSG00000291015 ENSG00000228620 ENSG00000286144 KDELR3 DDX17 DMC1 CBY1 FAM227A TOMM22 ENSG00000228274 JOSD1 SUN2 DNAL4 NPTXR CBX6 APOBEC3B APOBEC3C ENSG00000284554 APOBEC3D
ENSG00000259421 APOBEC3G APOBEC3H PDGFB AL031590.1 LOC124905119 RPL3 SNORD43 SYNGR1 MIEF1 ATF4 RPS19BP1 GRAP2 TMA7B TNRC6B ENSG00000261202 ADSL ENSG00000284431 ENSG00000229999 MRTFA MCHR1 ST13 XPNPEP3 EP300 MIR1281
L3MBTL2 RANGAP1 ZC3H7B TEF ACO2 TOB2 ENSG00000289841 PHF5A POLR3H PMM1 DESI1 XRCC6 SNU13 C22orf46P CCDC134 SHISA8 CENPM SEPTIN3 SMDT1 AL021878.2 NDUFA6 NDUFA6-DT CYP2D6 ENSG00000227370 LOC105377203
TCF20 ENSG00000182057 LINC01315 LOC101927344 SERHL2 RRP7BP POLDIP3 Z93241.1 RNU12 CYB5R3 A4GALT ENSG00000274717 PACSIN2 TTLL1 BIK MCAT TSPO TTLL12 SCUBE1-AS1 LINC01639 SAMM50 PRR5 PRR5-ARHGAP8 NUP50 NUP50-DT
KIAA0930 AL008718.2 SIRAL2 SMC1B RIBC2 FBLN1 ATXN10 LOC730668 ENSG00000235159 ENSG00000289044 ENSG00000197182 PPARA CDPF1 ENSG00000289858 GTSE1 GTSE1-DT TRMU LINC02925 CERK TBC1D22A TRCR1 TAFA5 BRD1 AL117328.2 ZBED4
ALG12 CRELD2 BX539320.1 PIM3 MIR6821 MOV10L1 SELENOO TRABD-AS1 ENSG00000273137 TUBGCP6 ENSG00000288871 HDAC10 MAPK12 PLXNB2 CR559946.1 DENND6B ADM2 NCAPH2 LMF2 SCO2 TYMP SYCE3 CHKB CHKB-DT ARSA
ENSG00000289244 ENSG00000251322 RPL23AP82 RABL2B TRNT1 SETMAR ITPR1 ITPR1-DT ENSG00000275981 EGOT LOC124906209 BHLHE40 ARL8B EDEM1 AC026202.2 LOC105376944 SSUH2 ENSG00000291007 RAD18 THUMPD3 AC026191.1 SETD5 THUMPD3-AS1 MTMR14 CPNE9
OGG1 CAMK1 TADA3 ARPC4 ARPC4-TTLL3 RPUSD3 CIDEC JAGN1 IL17RE CRELD1 PRRT3-AS1 PRRT3 EMC3 ENSG00000291224 AC022007.1 FANCD2 ENSG00000291078 VHL TATDN2 ENSG00000289763 GHRL SEC13 ATP2B2 ATG7 VGLL4
TAMM41 PPARG TSEN2 MKRN2 TMEM40 RPL32 IQSEC1 NUP210 ENSG00000238138 HDAC11 HDAC11-AS1 LINC00620 CHCHD4 TMEM43 ENSG00000228242 ENSG00000290044 XPC LSM3 SLC6A6 CCDC174 AC087591.1 NR2C2 FGD5-AS1 MRPS25 RBSN
ENSG00000289750 EAF1 METTL6 HACL1 BTD ANKRD28 DPH3 OXNAD1 TBC1D5 LOC105376975 RAB5A EFHB KAT2B SGO1 ENSG00000231304 UBE2E1 ENSG00000223791 RPL15 NKIRAS1 NR1D2 THRB ENSG00000228791 ENSG00000272554 RARB NGLY1
OXSM NEK10 AC099535.2 SLC4A7 ENSG00000223968 ENSG00000272282 EOMES CMC1 AZI2 ZCWPW2 ENSG00000283563 ENSG00000287774 LINC01985 TGFBR2 OSBPL10 ZNF860 LOC124900559 CMTM8 AC097639.1 CMTM7 CMTM6 DYNC1LI1 CNOT10 GLB1 TMPPE
CRTAP UBP1 CLASP2 PDCD6IP PDCD6IP-DT MLH1 EPM2AIP1 LRRFIP2 ENSG00000290046 AC097359.3 GOLGA4 GOLGA4-AS1 CTDSPL ENSG00000290076 VILL PLCD1 ACAA1 OXSR1 SLC22A14 ACVR2B-AS1 EXOG SCN5A WDR48 SCN11A GORASP1
TTC21A LOC105377035 SLC25A38 AC104850.2 RPSA EIF1B ENTPD3-AS1 ENSG00000223797 RPL14 ZNF619 ZNF620 ZNF621 AC099541.1 CTNNB1 ULK4 TRAK1 VIPR1 SS18L2 SEC22C ENSG00000289558 ZBTB47 HHATL CCDC13-AS1 CYP8B1 POMGNT2
ABHD5 LINC01988 C3orf86P ZKSCAN7 ZNF660 ENSG00000186448 ENSG00000233509 ZNF501 KIAA1143 KIF15 TMEM42 MIR564 EXOSC7 ZDHHC3 TMEM158 LARS2 LIMD1 SACM1L ENSG00000230530 LZTFL1 AC099782.2 FYCO1 ENSG00000288717 CCR1 ENSG00000288718
LRRC2 CRIPTO NBEAL2 CCDC12 SETD2 ENSG00000227398 SNORD13P3 KIF9 KLHL18 PTPN23 PTPN23-DT ELP6 SMARCC1 DHX30 MIR1226 RPS27P30 MAP4 CAMP ZNF589 NME6 ENSG00000289043 PLXNB1 CCDC51 TMA7 TREX1
SHISA5 PFKFB4 UCN2 COL7A1 SLC26A6 CELSR3 ENSG00000228350 NCKIPSD IP6K2 PRKAR2A PRKAR2A-AS1 SLC25A20 ARIH2 ARIH2OS DALRD3 NDUFAF3 MIR191 IMPDH2 AC137630.3 QRICH1 ENSG00000290315 QARS1 USP19 LAMB2 CCDC71
USP4 GPX1 RHOA TCTA ENSG00000290318 NICN1 ENSG00000283189 BSN BSN-DT APEH ENSG00000259970 RNF123 MST1 GMPPB IP6K1 MIR5193 UBA7 TRAIP AC105935.2 MST1R AC105935.1 MON1A RBM6 RBM5 SEMA3F
SEMA3F-AS1 MIR5787 GNAI2 LINC03143 HYAL3 NAA80 HYAL1 HYAL2 TUSC2 RASSF1 RASSF1-AS1 NPRL2 CYB561D2 ENSG00000272104 TMEM115 C3orf18 HEMK1 AC096920.1 CISH MAPKAPK3 MANF ENSG00000288988 DCAF1 RAD54L2 TEX264
LOC124906237 PARP3 RRP9 ENSG00000280422 PCBP4 ABHD14B ENSG00000272762 ACY1 RPL29 ENSG00000285685 DUSP7 POC1A AC097637.3 ALAS1 TLR9 TWF2-DT TWF2 PPM1M WDR82 GLYCTK ENSG00000242797 PHF7 BAP1 NISCH STAB1
UQCC5 GNL3 PBRM1 GLT8D1 SPCS1 NEK4 ITIH3 RFT1 PRKCD AC097015.1 TKT DCP1A ACTR8 SELENOK ENSG00000289063 CCDC66 TASOR ARHGEF3 SPATA12 AC097358.2 IL17RD APPL1 HESX1 ENSG00000174840 AC092418.2
ARF4 ENSG00000272146 DENND6A DENND6A-DT SLMAP FLNB ABHD6 RPP14 HTD2 AC116036.2 FHIT PTPRG RNU2-10P THOC7 ATXN7 SCAANT1 PSMD6 MAGI1-IT1 MAGI1 SLC25A26 LRIG1 LOC105377144 KBTBD8 AC020655.1 SUCLG2
SUCLG2-DT TAFA4 EOGT ENSG00000244513 TMF1 UBA3 ARL6IP5 FRMD4B FOXP1 ENSG00000270562 EIF4E3 AC134508.2 ENSG00000163602 SHQ1 GXYLT2 PPP4R2 FAM86DP LINC02018 ROBO1 GBE1 LINC02008 CADM2 CHMP2B CGGBP1 ZNF654
LOC128031834 C3orf38 PROS1 NSUN3 DHFR2 ARL6 CRYBG3 ENSG00000282527 ENSG00000244153 ST3GAL6 ENSG00000239445 DCBLD2 AC091212.1 TBC1D23 AC129803.1 NIT2 TOMM70 LNP1 ADGRG7 TFG SENP7 TRMT10C PCNP ZBTB11 ZBTB11-AS1
RPL24 ENSG00000244119 CEP97 NXPE3 NFKBIZ ALCAM CBLB ENSG00000288848 ENSG00000242759 DUBR LINC01990 BBX LINC00636 CD47 CIP2A DZIP3 NECTIN3 ENSG00000242242 PLCXD2 ENSG00000240766 PHLDB2 ABHD10 SLC35A5 ATG3 GTPBP8
AC074044.1 SPICE1 ENSG00000285943 SIDT1 USF3 ATP6V1A NAA50 GRAMD1C ZDHHC23 AC128687.2 QTRT2 CCDC191 TIGIT ZBTB20 AC092468.1 LOC124909412 LINC03051 B4GALT4 ARHGAP31 ARHGAP31-AS1 TMEM39A POGLUT1 TIMMDC1 ENSG00000272662 PLA1A
COX17 NR1I2 GSK3B-DT LRRC58 BTNL12P RABL3 GTF2E1 POLQ GOLGB1 ENSG00000288868 EAF2 IQCB1 ILDR1 WDR5B ENSG00000242531 WDR5B-DT PARP9 DTX3L HSPBAP1 SLC49A4 SEMA5B SEC22A HACD2 ENSG00000239523 MYLK
CCDC14 KALRN UMPS ENSG00000288713 ITGB5 SLC12A8 ZNF148 ENSG00000289324 RNU6-232P SNX4 OSBPL11 ALG1L1P SLC41A3 SLC41A3-AS1 ALDH1L1 ALDH1L1-AS2 LOC124909426 LOC105374088 KLF15 ZXDC CHST13 CHCHD6 PLXNA1 ENSG00000289641 ENSG00000290035
MIR6825 TPRA1 MCM2 PODXL2 ENSG00000285600 ABTB1 AC117480.1 SEC61A1 RUVBL1 EEFSEC LINC01565 RPN1 RAB7A ENSG00000290241 ACAD9-DT ACAD9 AC108673.2 ISY1 ISY1-RAB43 ENSG00000288996 ENSG00000289351 COPG1 HMCES AC137695.3 ENSG00000244932
RPL32P3 MBD4 IFT122 PLXND1 CARMIL2P1 TMCC1 TMCC1-DT FAM86HP AC130888.1 PIK3R4 ATP2C1 ASTE1 NEK11 NUDT16 NUDT16-DT MRPL3 LOC105374114 UBA5 ACAD11 NPHP3 NPHP3-AS1 NPHP3-ACAD11 CDV3 TOPBP1 ENSG00000291042
SRPRB AC080128.2 SLCO2A1 RYK ENSG00000240006 ANAPC13 CEP63 ENSG00000288700 MSL2 PCCB STAG1 STAG1-DT DBR1 NME9 MRAS ESYT3 PIK3CB MRPS22 COPB2 COPB2-DT RBP1 SLC25A36 ENSG00000249540 ZBTB38 RASA2
RNF7 ENSG00000285558 ATP1B3 ATR TRPC1 PCOLCE2 PAQR9 PAQR9-AS1 U2SURP U2SURP-AS1 DIPK2A PLOD2 PLSCR4 PLSCR1 AGTR1 HLTF HLTF-AS1 HPS3 TM4SF1 TM4SF1-AS1 EEF1A1P45 COMMD2 RNF13 ENSG00000244541 TSC22D2
SERP1 EIF2A ERICH6 ERICH6-AS1 SIAH2 ENSG00000289005 GPR171 AADACP1 MBNL1 MBNL1-AS1 ENSG00000289885 ARHGEF26 ARHGEF26-AS1 DHX36 PLCH1 MISO1 SLC33A1 ENSG00000284952 LOC105374174 GMPS SSR3 TIPARP LINC00886 LEKR1 CCNL1
AC092944.1 SHOX2 RSRC1 GFM1 MFSD1 AC080013.5 IQCJ-SCHIP1 IL12A C3orf80 IL12A-AS1 IFT80 SMC4 TRIM59 TRIM59-IFT80 KPNA4 KRT8P12 ARL14 NMD3 ZBBX PDCD10 SERPINI1 ENSG00000206120 RPL21P43 TERC Telomerase-vert
ACTRT3 AC078802.1 MYNN SEC62 FHL1P1 GPR160 PHC3 PRKCI SKIL CLDN11 ENSG00000285218 RPL22L1 EIF5A2 AC061708.1 TNIK ENSG00000279673 TMEM212 ENSG00000287899 FNDC3B TNFSF10 LINC02068 NCEH1 AC108667.2 ECT2 TBL1XR1
LINC02015 ZMAT3 PIK3CA PIK3CA-DT KCNMB3 ENSG00000240429 MFN1 GNB4 RPL29P34 ACTL6A NDUFB5 MRPL47 ENSG00000288698 H3P13 USP13 TTC14 TTC14-DT CCDC39-AS1 CCDC39 FXR1 DNAJC19 SOX2-OT DCUN1D1 MCCC1 LAMP3
MCF2L2 PARL RPSAP31 ENSG00000283765 ABCC5 EIF2B5 ENSG00000272721 DVL3 AP2M1 ABCF3 VWA5B2 MIR1224 ALG3 EEF1AKMT4 EEF1AKMT4-ECE2 CAMK2N2 PSMD2 EIF4G1 FAM131A POLR2H THPO ENSG00000289500 EPHB3 MAGEF1 LOC107986163
VPS8 C3orf70 EHHADH MIR5588 MAP3K13 SENP2 MIR548AQ IGF2BP2 TRA2B NMRAL2P DGKG DNAJB11 TBCCD1 AHSG KNG1 ENSG00000197099 ENSG00000226652 EIF4A2 AC112907.3 RFC4 LINC02043 MASP1 BCL6 BCL6-AS1 ENSG00000289331
ENSG00000290021 AC068295.1 AC092941.1 AC092941.2 AC022498.1 LPP LPP-AS2 CLDN1 IL1RAP CCDC50 MB21D2 OPA1 EEF1A1P23 ENSG00000229155 LINC02026 LINC02028 LOC102724877 ENSG00000232874 ENSG00000289385 HES1 CPN2 GP5 ATP13A3 ENSG00000233058 ENSG00000231770
TMEM44 ENSG00000229334 LSG1 FAM43A XXYLT1-AS2 XXYLT1 LOC124909475 ACAP2 APOD ENSG00000282206 ENSG00000289929 TNK2 AC124944.3 ENSG00000224614 ENSG00000289747 ENSG00000260261 SDHAP1 RNU7-18P TFRC ZDHHC19 SLC51A PCYT1A DYNLT2B TM4SF19-AS1 ENSG00000272741
TM4SF19 ENSG00000273331 UBXN7 RNF168 FBXO45 WDR53 AC092933.2 ENSG00000232065 NRROS ENSG00000288990 PIGX CEP19 PAK2 SENP5 ENSG00000289446 NCBP2-AS1 NCBP2 NCBP2AS2 MELTF DLG1 AC128709.1 LOC105374308 AC128709.3 AC024560.5 AC024560.1
RUBCN LRCH3 DRC9 RPL35A LMLN ENSG00000226435 ENSG00000291192 ENSG00000290937 PIGG ZNF721 NEUID ENSG00000242686 ATP5ME MYL5 SLC49A3 ENSG00000289983 CPLX1 AC139887.3 TMEM175 GAK DGKQ IDUA SLC26A1 FGFRL1 SPON2
CTBP1 CTBP1-DT MAEA UVSSA AC147067.1 SLBP TACC3 TMEM129 LETM1 NSD2 NELFA POLN HAUS3 ENSG00000290263 MXD4 RNF4 FAM193A TNIP2 SH3BP2 ADD1 SLC75A1 ENSG00000249673 NOP14 GRK4 HTT
RGS12 DOK7 LRPAP1 ENSG00000270090 ENSG00000216560 ADRA2C FAM86EP ENSG00000253917 TMEM128 ENSG00000289032 LYAR ZBTB49 STX18 STX18-AS1 WFS1 MAN2B2 MRFAP1 MRFAP1L2 LINC02482 LINC02481 S100P ENSG00000279859 MRFAP1L1 BLOC1S4 ENSG00000287331
KIAA0232 TBC1D14 AC097382.3 TADA2B CFAP184 GRPEL1 ENSG00000245468 AC097381.3 SH3TC1 ACOX3 TRMT44 ENSG00000284636 FAM86KP LOC105369250 ENSG00000284648 ENSG00000249219 SLC2A9-AS1 SLC2A9 WDR1 RNA5SP155 ENSG00000289865 BOD1L1 MIR5091 ENSG00000250634 CPEB2
CPEB2-DT FBXL5 ZBED11 ENSG00000288606 PROM1 QDPR LAP3 MED28 MED28-DT FAM184B NCAPG DCAF16 LCORL ENSG00000289849 ENSG00000251516 GBA3 PPARGC1A DHX15 PI4K2B SEPSECS ENSG00000281501 ANAPC4 SMIM20 TBC1D19 RELL1
PGM2 KLF3 KLHL5 WDR19 ENSG00000249207 RFC1 UGDH UGDH-AS1 SMIM14 SMIM14-DT UBE2K PDS5A N4BP2 ENSG00000205794 RHOH LINC02265 RBM47 NSUN7 ENSG00000287182 APBB2 ENSG00000249216 TMEM33 ENSG00000249771 SLC30A9 ATP8A1
ENSG00000260519 GUF1 GNPDA2 COMMD8 LOC107986277 NFXL1 NIPAL1 CNGA1 TEC SLAIN2 FRYL OCIAD1 DCUN1D4 SGCB USP46 USP46-DT SNORA26 DANCR LOC107986281 MIR4449 ERVMER34-1 SCFD2 FIP1L1 ENSG00000282278 LNX1
CHIC2 ENSG00000287534 GSX2 KIT SRD5A3 ENSG00000288695 TMEM165 SRD5A3-AS1 CLOCK NMU EXOC1 CEP135 EXOC1-AS1 CRACD ENSG00000283156 ENSG00000290817 PAICS PPAT SRP72 ENSG00000289393 REST POLR2B NOA1 IGFBP7 AC111197.1
EPHA5 EPHA5-AS1 CENPC UBA6 UBA6-DT LOC100422188 YTHDC1 ENSG00000162840 ENSG00000289942 ENSG00000248547 UGT2A3 ENSG00000251685 UGT2B7 ENSG00000249763 ENSG00000215110 UGT2B4 UTP3 RUFY3 AC009570.1 GRSF1 MOB1B MOB1B-AS1 DCK ANKRD17 ANKRD17-DT
ALB RASSF6 CXCL8 CXCL1 CXCL2 ENSG00000289241 MTHFD2L AC093677.2 BTC PARM1 RCHY1 THAP6 G3BP2 USO1 NAAA SDAD1 NUP54 ENSG00000286074 SCARB2 FAM47E STBD1 ENSG00000289515 SOWAHB SEPTIN11 ENSG00000289586
CCNI ENSG00000289496 CCNG2 CNOT6L ENSG00000289379 MRPL1 FRAS1 ANXA3 BMP2K BMP2K-DT PAQR3 ENSG00000249307 ANTXR2 ENSG00000234568 HNRNPD ENSG00000272677 ENOPH1 HNRNPDL SEC31A LIN54 COPS4 PLAC8 COQ2 HELQ MRPS18C
ABRAXAS1 GPAT3 CDS1 WDFY3 WDFY3-AS2 C4orf36 ENSG00000284968 KLHL8 HSD17B11 NUDT9 PKD2 AC131944.1 PPM1K PPM1K-DT HERC6 HERC5 PYURF PIGY PIGY-DT HERC3 NAP1L5 FAM13A TIGD2 SMARCAD1 SMARCAD1-DT
PDLIM5 STPG2 RAP1GDS1 ENSG00000214559 ENSG00000289532 EIF4E AC019131.1 METAP1 ADH5 LOC100507053 ADH4 ADH6 MTTP TRMT10A LAMTOR3 DNAJB14 H2AZ1 ENSG00000245322 PPP3CA PPP3CA-DT BANK1 ENSG00000248161 NFKB1 AF213884.3 MANBA
UBE2D3 ENSG00000246560 CISD2 SLC9B1 SLC9B2 CENPE ENSG00000248740 TET2 GSTCD INTS12 NPNT TBCK AIMP1 PAPSS1 CYP2U1-AS1 LEF1 LEF1-AS1 RPL34 RPL34-DT OSTC ETNPPL SEC24B SEC24B-AS1 MCUB CASP6
GAR1 GAR1-DT ELOVL6 AP1AR ENSG00000260526 TIFA ZGRF1 LARP7 ANK2 CAMK2D TRAM1L1 SNHG8 SNORA24 PRSS12 ENSG00000291201 METTL14-DT METTL14 SEC24D USP53 ENSG00000178636 ARLN GTF2IP12 ENSG00000291203 AC093752.2 PDE5A
MAD2L1 ENSG00000250938 ANXA5 EXOSC9 CCNA2 BBS7 BBS7-DT TRPC3-AS1 TRPC3 BLTP1 BBS12 ENSG00000224786 AFG2A NUDT6 LOC124900774 SPRY1 ENSG00000251526 LINC01091 ANKRD50 FAT4 HSPA4L PLK4 MFSD8 ABHD18 PGRMC2
JADE1 SCLT1 C4orf33 SLC7A11 ELF2 ENSG00000288785 NDUFC1 NAA15 RAB33B RAB33B-AS1 ENSG00000145391 AC112236.2 MGST2 ENSG00000290022 MAML3 SCOC ENSG00000196951 ELMOD2 ENSG00000249661 TBC1D9-AS1 NOAZFP GUSBP5 OTUD4 SMAD1 ENSG00000151611
LSM6 AC097372.1 SLC10A7 TMEM184C ENSG00000251298 PRMT9 LRBA RPS3A PRSS48 SH3D19 GATB FBXW7 MIR4453HG MIR4453 TMEM154 ARFIP1 TIGD4 FHDC1 ENSG00000287642 AC093599.1 TRIM2 MND1 TMEM131L TLR2P1 TLR2
DCHS2 PLRG1 FGA CTSO ENSG00000249819 GASK1B-AS1 GASK1B TMEM144 ETFDH C4orf46 PPID FNIP2 RAPGEF2 NAF1 TMA16 TMEM192 KLHL2 MSMO1 CPE DDX60 PALLD CBR4 ENSG00000251445 SH3RF1 CLCN3
HPF1 ENSG00000198948 AADAT GALNT7-DT HMGB2 ENSG00000288728 SAP30 SAP30-DT HPGD ENSG00000251584 SPATA4 SPCS3 SPCS3-AS1 ENSG00000289149 AGA DCTD AC019193.2 WWC2 WWC2-AS2 CDKN2AIP ENSG00000213434 TRAPPC11 RWDD4 STOX2 ENSG00000249096
IRF2 IRF2-DT AC099343.4 ENSG00000271538 CASP3 PRIMPOL CENPU AC084871.1 ACSL1 ENSG00000286256 AC093824.2 SLC25A4 SNX25 LRP2BP ANKRD37 UFSP2 CFAP96 CCDC110 ENSG00000249679 PDLIM3 SORBS2 FAM149A CYP4V2 FLJ38576 KLKB1
F11 MTNR1A ENSG00000272297 AC107050.1 ENSG00000249539 ENSG00000249378 ENSG00000289879 FRG1 FRG1-DT SDHA CCDC127 ENSG00000260774 ENSG00000286001 ENSG00000248925 PDCD6 PDCD6-AHRR AHRR EXOC3 ENSG00000221990 ENSG00000225138 MIR4456 TPPP ENSG00000289088 ZDHHC11B LOC124906471
BRD9 TRIP13 AC122719.3 LINC02982 SLC12A7 TERLR1 TERT CLPTM1L ENSG00000286388 LINC01511 ENSG00000279908 LPCAT1 AC091849.2 ENSG00000271119 ENSG00000291055 ENSG00000188002 SDHAP3 ENSG00000288549 MRPL36 AC106799.1 ICE1 ICE1-DT MED10 ENSG00000287031 NSUN2
SRD5A1 TENT4A CFAP90 MTRR FASTKD3 CCT5 ATPSCKMT MARCHF6-DT MARCHF6 LINC02212 DAP DAP-DT TRIO OTULINL OTULIN OTULIN-DT ENSG00000286970 MARCHF11 ZNF622 ENSG00000289112 MYO10 GUSBP1 PRDM9 PURPL C5orf22
DROSHA GOLPH3 ENSG00000272086 RNU6-1079P MTMR12 SUB1 NPR3 TARS1 ENSG00000249572 AMACR ENSG00000289791 ENSG00000215156 ENSG00000290548 LOC124900957 RAI14 AC025754.1 TTC23L TTC23L-AS1 RAD1 BRIX1 DNAJC21 PRLR SKP2 LMBRD2 NADK2
NIPBL NIPBL-DT NUP155 WDR70 GDNF ENSG00000248587 ENSG00000248461 EGFLAM-AS5 LIFR LIFR-AS1 MIR3650 OSMR ENSG00000249740 RICTOR ENSG00000289196 DAB2 ENSG00000289699 PTGER4 ENSG00000289540 PRKAA1 ENSG00000288911 RPL37 RIMOC1 FBXO4 GHR
AC008945.2 AC008875.3 ENSG00000286656 ENSG00000289206 ENSG00000177738 ENSG00000251131 ANXA2R ANXA2R-AS1 ZBTB35 ENSG00000278487 NIM1K HMGCS1 TMEM267 AC114956.3 C5orf34 AC114956.1 NNT ENSG00000248092 MRPS30 MRPS30-DT PARP8 ENSG00000289056 PELO ITGA1 PELO-AS1
ITGA2 ITGA2-AS1 MOCS2 MOCS2-DT FST NDUFS4 ARL15 ENSG00000288957 SNX18 CCNO CCNO-DT PLPP1 SLC38A9 IL6ST IL6ST-DT ANKRD55-AS1 ENSG00000248727 SETD9 AC008937.1 MIER3 GPBP1 ENSG00000289152 LOC101928505 RAB3C PDE4D
PDE4D-AS1 PART1 ENSG00000273701 ENSG00000275634 DEPDC1B ENSG00000287434 ERCC8 NDUFAF2 SMIM15 ENSG00000251279 ZSWIM6 ENSG00000288936 ENSG00000251682 KIF2A ENSG00000288643 IPO11 SREK1IP1 CWC27 PPWD1 CENPK TRIM23 TRAPPC13 SHLD3 NLN SGTB
ERBIN SREK1 AC025442.1 MAST4 ENSG00000229666 AC106798.1 PIK3R1 ENSG00000248884 AC093523.1 SLC30A5 CCNB1 AC010273.2 KGD4 CDK7 CCDC125 AK6 RAD17 TAF9 MARVELD2 OCLN GTF2H2C BDP1 MAP1B ENSG00000285804 MRPS27
PTCD2 TNPO1 ENSG00000249085 FCHO2 ENSG00000272081 LOC340090 ENSG00000251604 BTF3 ENSG00000272525 ANKRA2 UTP15 ARHGEF28 HEXB ENC1 NSA2 GFM2 FAM169A ENSG00000289639 ANKRD31 HMGCR AC008897.2 ENSG00000242198 POC5 F2RL1 ENSG00000289924
AGGF1 ENSG00000285000 WDR41 AP3B1 SCAMP1 SCAMP1-AS1 ARSB RNY3P1 JMY HOMER1 LOC124901013 TENT2 MTX3 ENSG00000251675 SERINC5 ENSG00000288741 ZFYVE16 ENSG00000289317 FAM151B FAM151B-DT ANKRD34B AC008434.1 MSH3 DHFR ZCCHC9
CKMT2-AS1 AC026726.1 ATG10 RPS23 XRCC4 TMEM167A VCAN VCAN-AS1 COX7C RASA1 CCNH ENSG00000285190 TMEM161B TMEM161B-DT LYSMD3 ADGRV1 AC123595.1 AC123595.2 LUCAT1 ARRDC3-AS1 ENSG00000250049 CCT7P2 NR2F1-AS1 NR2F1 MIR2277
ENSG00000287180 ARB2A ARB2A-DT SLF1 KIAA0825 AC025766.1 MCTP1 ARSK SKIC3 RFESD RHOBTB3 AC008840.1 GGCTP1 AC104123.1 AC008592.2 CAST ERAP2 LNPEP AC009126.1 RIOK2 AC008883.3 RGMB RGMB-AS1 CHD1 LOC100289230
FAM174A FAM174A-DT SLCO4C1 PAM GIN1 PPIP5K2 NUDT12 ENSG00000251026 LOC105379109 FBXL17 ENSG00000286503 FER PJA2 MAN2A1 SLC25A46 WDR36 AC008572.1 CAMK4 STARD4-AS1 NREP ENSG00000224032 SNORA13 APC SRP19 REEP5
DCP2 YTHDC2 TRIM36 PGGT1B AC008494.3 FEM1C TICAM2 ENSG00000249249 TMED7 TMED7-TICAM2 ENSG00000251118 ATG12 AP3S1 LVRN COMMD10 ENSG00000271918 SEMA6A SEMA6A-AS1 SEMA6A-AS2 LOC124900192 DTWD2 DMXL1 ENSG00000249494 TNFAIP8 HSD17B4
SRFBP1 SNX2 SNX24 PPIC ENSG00000249996 PRDM6 PRDM6-AS1 CEP120 CSNK1G3 ENSG00000288766 AC025465.1 ENSG00000248752 GRAMD2B ALDH7A1 PHAX MARCHF3 C5orf63 ENSG00000279446 SLC12A2 SLC12A2-DT ISOC1 CHSY3 ENSG00000251680 LYRM7 CDC42SE2
RAPGEF6 CSF2 PDLIM4 ENSG00000197536 ENSG00000283782 LINC02863 IRF1 RAD50 SEPTIN8 SHROOM1 GDF9 UQCRQ LEAP2 AFF4 AFF4-DT ZCCHC10 ENSG00000287054 HSPA4 AC113410.4 ENSG00000288758 AC010307.3 C5orf15 VDAC1 AC008608.2 TCF7
SKP1 CDKL3 XTBD1 AC005355.1 LINC01843 JADE2 SAR1B SEC24A DDX46 C5orf24 PITX1 AC008406.3 MACROH2A1 AC026691.1 NEUROG1 IL9 ENSG00000164616 TGFBI SMAD5 TRPC7 HNRNPA0 NPY6R FAM13B ENSG00000246323 RNU6-1148P
CDC23 CDC25C KDM3B REEP2 ENSG00000289267 ETF1 ENSG00000289155 HSPA9 CTNNA1 CTNNA1-AS1 SIL1 ENSG00000280987 MATR3 PAIP2 MZB1 SPATA24 STING1 ENSG00000286403 AC008667.1 NRG2 PURA LOC124900193 ENSG00000254363 CYSTM1 ANKHD1
ANKHD1-DT ANKHD1-EIF4EBP3 EIF4EBP3 SRA1 APBB3 SLC35A4 CD14 TMCO6 IK NDUFA2 MIR3655 WDR55 HARS2 HARS1 ZMAT2 VTRNA1-1 ENSG00000292256 VTRNA1-2 VTRNA1-3 PCDHA7 PCDHA8 PCDHA11 ENSG00000288892 PCDHB2 PCDHB6
PCDHB9 PCDHB13 PCDHB14 ENSG00000279983 TAF7 ENSG00000288095 AC005618.1 PCDHGB1 AC005618.3 PCDHGB2 DIAPH1 ENSG00000228737 RELL2 HDAC3 FCHSD1 ARAP3 PCDH1 ENSG00000287726 DELE1 RNF14 GNPDA1 ENSG00000280047 SPRY4 LINC01844 ARHGAP26
NR3C1 MIR5197 YIPF5 KCTD16 PRELID2 SH3RF2 GRXCR2 RPL35AP17 ENSG00000239602 LARS1 RBM27 RBM27-POU4F3 FBXO38 ENSG00000247199 ADRB2 SH3TC2 MIR584 SH3TC2-DT AFAP1L1 GRPEL2 ENSG00000285736 PCYOX1L ENSG00000253618 ENSG00000249669 ENSG00000275871
MIR143 MIR145 CSNK1A1 ARHGEF37 MIR378A SLC26A2 HMGXB3 TIGD6 ARSI TCOF1 CD74 ENSG00000286331 RPS14 ENSG00000254333 NDST1 SYNPO RBM22 DCTN4 ZNF300 GPX3 TNIP1 ENSG00000289970 CCDC69 GM2A SLC36A1
ATOX1 G3BP1 LOC100652758 MFAP3 FAM114A2 GALNT10 SAP30L SAP30L-AS1 LARP1 RPL21P57 MIR378H FAXDC2 CNOT8 MRPL22 HAVCR1 HAVCR2 MED7 CYFIP2 ENSG00000253653 SOX30 C5orf52 ENSG00000253798 ENSG00000290601 THG1L CLINT1
RNF145 AC134043.2 UBLCP1 ENSG00000288764 IL12B ENSG00000249738 TTC1 CCNJL ZBED8 SLU7 PTTG1 MIR3142HG CCNG1 ENSG00000254186 HMMR NUDCD2 MAT2B WWC1 RARS1 FBLL1 PANK3 NPM1 FGF18 FBXW11 ENSG00000288799
STK10 UBTD2 SH3PXD2B LOC105377730 ENSG00000289170 ENSG00000288737 ERGIC1 RPL26L1 RPL26L1-AS1 ATP6V0E1 CREBRF RNA5SP200 BOD1 ENSG00000253428 LINC01484 LINC01485 CPEB4 SFXN1 CPLX2 THOC3 ARL10 NOP16 HIGD2A ENSG00000280139 FAF2
RNF44 CDHR2 GPRIN1 TSPAN17 UIMC1 ZNF346 FGFR4 RAB24 PRELID1 MXD3 LMAN2 RGS14 F12 GRK6 PRR7 ENSG00000246334 ENSG00000279821 ENSG00000248996 PDLIM7 DDX41 TMED9 RMND5B NHP2 ENSG00000289726 PHYKPL
ZNF354B ZNF879 LOC107986494 ENSG00000290043 RUFY1 ENSG00000250999 CANX HMGB3P22 CBY3 MAML1 MGAT4B MRNIP MRNIP-DT TBC1D9B RNF130 ENSG00000278965 CNOT6 SCGB3A1 MGAT1 ENSG00000280161 ZFP62 LINC01962 ENSG00000250222 TRIM7 AC008443.9
TRIM41 RACK1 ENSG00000233937 EXOC2 ENSG00000271727 AL357054.4 FOXF2 MIR6720 FOXC1 ENSG00000285603 GMDS GMDS-DT LINC01600 LINC02521 WRNIP1 SERPINB1 MIR4645 SERPINB9 ENSG00000232999 LINC01011 NQO2 NQO2-AS1 ENSG00000271361 ENSG00000288612 RIPK1
ENSG00000272277 LINC02525 ENSG00000288840 PSMG4 SLC22A23 PXDC1 ENSG00000270504 FAM50B AL138831.2 ENSG00000288904 PRP4K AL138831.1 CDYL CDYL-AS1 RPP40 LYRM4-AS1 AL031123.2 AL031123.5 AL136361.1 ENSG00000288860 SSR1 ENSG00000219375 RPS3P4 ENSG00000230570 RIOK1
CAGE1 ENSG00000219993 DSP DSP-AS1 SNRNP48 BMP6 TXNDC5 ENSG00000217746 BLOC1S5 BLOC1S5-TXNDC5 EEF1E1 LOC105374910 ENSG00000265818 SLC35B3 ENSG00000285219 TFAP2A AL138885.2 AL138885.3 GCNT2 PAK1IP1 C6orf52 TMEM14C TMEM14B TMEM14B-DT ENSG00000272162
ELOVL2 ELOVL2-AS1 AL139807.1 AL445430.2 AL157373.2 HIVEP1 AL008729.2 ENSG00000145979 ENSG00000289257 SIRT5 NOL7 ENSG00000261071 RANBP9 MCUR1 CD83 JARID2 JARID2-AS1 DTNBP1 MYLIP GMPR RBM24 ENSG00000287559 ENSG00000288812 CAP2 FAM8A1
